GO term: fasciculation of motor neuron axon
Species: Danio rerio
Database: Gene Ontology annotations
Description: The collection of motor neuron axons into a bundle of rods, known as a fascicle.
Identifier: GO:0097156
Parent terms: is a axonal fasciculation
Aspect: biological process
Evidence codes: ISS sequence or structural similarity

Genes annotated directly (1):
- ek1 (eph-like kinase 1): involved in, ISS
